Gene list: Post-infectious myocarditis
Species: Homo sapiens
Database: Enrichr library Rare Diseases AutoRIF ARCHS4 Predictions
Set type: genes associated with a disease
Resource: https://amp.pharm.mssm.edu/geneshot/

Genes (200):
ABCD1, ABTB2, ACOD1, ACP2, ACP5, ADA2, ADAMDEC1, ADGRE2, ADORA2A, AMPD3, ANPEP, ARHGAP31, ARID5A, BATF, BCL2A1, BCL3, C1QA, C1QC, C3AR1, C5AR1, CAPG, CASP5, CCL3, CCL3L3, CCR1,
CCR5, CCRL2, CD14, CD163, CD274, CD40, CD68, CEBPB, CH507-9B2.1, CLCF1, CLEC5A, CMPK2, COXFA4L3, CREG1, CSF1R, CSRNP1, CTSB, CTSD, CTSL, CTSZ, CXCL16, CXCL2, CXCL3, CXCL8, CYP27B1,
DHX58, DRAM1, DUSP2, DUSP5, EHD1, EMILIN2, EPOP, FCER1G, FCGRT, FERMT3, FFAR3, FLVCR2, FOLR2, FPR3, FTH1, FTL, FUCA1, GBP2, GM2A, GPR132, GPR137B, GPR84, GRAMD1A, GRN, HAPLN3,
HCAR2, HCK, HELZ2, ICAM1, IER3, IFI30, IFIH1, IFNGR2, IL10, IL10RA, IL15RA, IL1B, IL1RN, IL27, IL6, INSIG1, IRAK2, IRF5, ISG20, JUNB, KCNN4, KMO, LACTB, LAP3, LAPTM5,
LCP2, LGALS9, LGMN, LILRB1, LILRB2, LILRB4, LILRB5, LITAF, MAN2B1, MAP2K3, MAPKAPK2, METRNL, MGAT1, MMP19, MMP9, MOB3C, MSC, NEURL3, NFKB1, NFKB2, NFKBIA, NFKBIE, NINJ1, NIPAL4, NPC2,
NPL, NR1H3, OASL, OGFR, OSCAR, OSM, PARP12, PFKFB3, PIK3AP1, PIK3R5, PILRA, PIM3, PLA2G7, PLAUR, PLEKHO1, PLEKHO2, PLK3, PSAP, PSTPIP2, PTPN1, RAB7B, RASL11A, RASSF5, RELB, RHOG,
RIPK1, RNASE1, RNF19B, SAMSN1, SBNO2, SERPINB2, SIGLEC1, SIGLEC9, SIRPA, SLAMF1, SLAMF7, SLC15A3, SLC2A6, SLC43A2, SLC43A3, SLC49A3, SOCS1, SOCS3, SOD2, SPHK1, SPSB1, SQOR, SRC, STAB1, STAT5A,
STX11, TAP1, TCIRG1, TICAM1, TLR2, TMEM51, TNF, TNFAIP2, TNFAIP3, TNFAIP8, TNFRSF14, TNFRSF1B, TNIP1, TNIP3, TOM1, TRAF1, TRIP10, TYMP, TYROBP, UNC93B1, VAV1, VSIG4, XXBAC-BPG116M5.17, ZC3H12A, ZMYND15
